Organism: Homo sapiens
Source: Enrichr library Enrichr Submissions TF-Gene Coocurrence
Set type: genes that most often occur with a transcription factor in gene lists submitted by users
Resource: http://amp.pharm.mssm.edu/Enrichr

Genes (299):
ABAT ABCA1 ACTA2 ADAM12 ADAMTS1 ADAMTS5 ADGRG1 ADM AEBP1 AHNAK AKAP12 ALPL ANGPTL2 ANGPTL4 ANK1 APOE AQP1 ARC ATF3 ATP1A2 ATP1B1 ATP1B2 AURKB BGN BHLHE40
BMP4 BTG2 C1QTNF1 C3 CA2 CACNA1A CADM1 CAMK2N1 CAV1 CCDC80 CCL2 CCN1 CCN2 CCND1 CCND2 CDH11 CDH2 CDKN1A CEBPD CELSR1 CHAC1 CHD6 CHEK2 CHST1 CKB
CLU CNN1 COL14A1 COL16A1 COL18A1 COL1A1 COL1A2 COL3A1 COL5A1 COL5A2 COL6A1 COL6A2 COL6A3 COL8A1 COLEC11 CPA4 CPE CRABP2 CREB3L1 CRISPLD2 CRLF1 CRYAB CRYM CSPG4 CSRP1
CSTB CX3CL1 CXCL10 CXCL12 CXCL14 CYP1B1 DACT1 DBP DCLK1 DCN DDIT4 DDR2 DIO2 DKK3 DLC1 DPYSL2 DPYSL3 DUSP1 DUSP5 DUSP6 EDN1 EEF1A2 EFEMP1 EGR1 EGR2
ENC1 ENO2 ENPP2 EPHX1 ETV5 F2R F3 FADS1 FANCA FBLN1 FBLN2 FBLN5 FGF1 FGFR1 FHL1 FHL2 FHOD3 FLNC FMO4 FN1 FOS FOSB FOSL2 FXYD6 FZD2
FZD9 G0S2 GADD45B GAP43 GAS1 GAS7 GBP2 GEM GJA1 GNAO1 GPNMB GPX3 HBEGF HOOK1 HOOK2 HR HSPB1 HSPB8 HTRA1 ID1 ID2 ID3 ID4 IER3 IGF1
IGF2 IGFBP2 IGFBP3 IGFBP4 IGFBP5 IGFBP6 INHBA ISLR ITGA11 ITM2C JUN JUNB KIF26B LGALS1 LMCD1 LOX LOXL1 LOXL2 LPAR1 LRIG1 LTBP1 LTBP4 LUM MAMDC2 MAPT
MATN2 MCAM MEIS2 MEST MFAP4 MFGE8 MGLL MGP MICAL2 MLF2 MMP2 MN1 MRC2 MRTFA MXRA8 MYL9 NCALD NCAM1 NCOA3 NDRG1 NDRG2 NDRG4 NEXN NFIX NNAT
NPPC NPTX1 NR4A1 NR4A3 NREP NRP1 NTRK2 OGN OLFM1 OLFM2 OLFML2A OLFML2B OLFML3 PCDHB16 PCOLCE PDE2A PDGFRA PDGFRB PDK4 PDLIM4 PDZRN3 PENK PGF PHLDA1 PKN1
PLAT PLEKHB1 PLPP3 PMEPA1 PMP22 POLR2D POSTN PPP1R3C PRELP PRG2 PRNP PRSS23 PRUNE2 PTGDS PTN PTP4A3 PXDN RAMP1 RAP1GAP RBP1 RCAN2 REEP1 RGS16 RGS2 RGS4
S100A4 SCARA3 SERPINB8 SERPINE1 SERPINE2 SERPINF1 SERPING1 SFRP1 SGK1 SLC2A3 SLIT3 SMIM29 SOCS2 SOCS3 SORCS2 SOX9 SPARC SPARCL1 SPEG SPOCK1 SPOCK2 SPP1 STAC2 STMN2 SULF1
SYNPO TAGLN TGFB2 TGFB3 TGFBI TGM2 THBS1 THBS2 THY1 TIMP1 TIMP2 TIMP3 TINAGL1 TM4SF1 TNC TNFRSF12A TNS1 TPM1 TUBA4A VCAM1 VCAN VEGFA VIM VSIG2

Set: CSDC2
